Organism: Homo sapiens
Source: Human Phenotype Ontology gene annotations

Genes with this phenotype in their diseases (25):
- TERT (telomerase reverse transcriptase): Dyskeratosis congenita (ORPHA:1775, frequent)
- NOTCH2 (notch receptor 2): Hajdu-Cheney syndrome (ORPHA:955, occasional)
- TNFRSF11A (TNF receptor superfamily member 11a): Juvenile Paget disease (ORPHA:2801, very frequent); Dysosteosclerosis (ORPHA:1782, very frequent)
- TYMS (thymidylate synthetase): Dyskeratosis congenita (ORPHA:1775, frequent)
- VDR (vitamin D receptor): Hypocalcemic vitamin D-resistant rickets (ORPHA:93160, very frequent)
- USB1 (U6 snRNA biogenesis phosphodiesterase 1): Dyskeratosis congenita (ORPHA:1775, frequent)
- TRPV4 (transient receptor potential cation channel subfamily V member 4): Metatropic dysplasia (ORPHA:2635, very frequent)
- TERC (telomerase RNA component): Dyskeratosis congenita (ORPHA:1775, frequent)
- DKC1 (dyskerin pseudouridine synthase 1): Dyskeratosis congenita (ORPHA:1775, frequent)
- PARN (poly(A)-specific ribonuclease): Dyskeratosis congenita (ORPHA:1775, frequent)
- SLC29A3 (solute carrier family 29 member 3): Dysosteosclerosis (ORPHA:1782, very frequent)
- AXIN1 (axin 1): craniometadiaphyseal osteosclerosis with hip dysplasia (OMIM:620558, 6/6)
- TNFRSF11B (TNF receptor superfamily member 11b): Juvenile Paget disease (ORPHA:2801, very frequent)
- ACD (ACD shelterin complex subunit and telomerase recruitment factor): Dyskeratosis congenita (ORPHA:1775, frequent)
- RTEL1 (regulator of telomere elongation helicase 1): Dyskeratosis congenita (ORPHA:1775, frequent)
- CTC1 (CST telomere replication complex component 1): Dyskeratosis congenita (ORPHA:1775, frequent)
- CTNNB1 (catenin beta 1): Osteopathia striata-cranial sclerosis syndrome (ORPHA:2780, very frequent)
- NHP2 (NHP2 ribonucleoprotein): Dyskeratosis congenita (ORPHA:1775, frequent)
- WRAP53 (WD repeat containing antisense to TP53): Dyskeratosis congenita (ORPHA:1775, frequent)
- TINF2 (TERF1 interacting nuclear factor 2): Dyskeratosis congenita (ORPHA:1775, frequent)
- PLCB3 (phospholipase C beta 3): spondylometaphyseal dysplasia with corneal dystrophy (OMIM:618961, 2/2)
- TCIRG1 (T cell immune regulator 1, ATPase H+ transporting V0 subunit a3): Dysosteosclerosis (ORPHA:1782, very frequent)
- AMER1 (APC membrane recruitment protein 1): Osteopathia striata-cranial sclerosis syndrome (ORPHA:2780, very frequent)
- NOP10 (NOP10 ribonucleoprotein): Dyskeratosis congenita (ORPHA:1775, frequent)
- NPM1 (nucleophosmin 1): Dyskeratosis congenita (ORPHA:1775, frequent)

Phenotype: Coarse metaphyseal trabecularization
Coarse appearance of the components of the network of osseous tissue that makes up the cancellous structure of a bone, i.e., thickening of the (usually fine) white lines that are produced by trabeculae in radiograms.
Identifier: HP:0100670
Synonyms: Coarse trabeculation at metaphyses; Rough bone trabeculation; Rough trabeculation of bone
Parent terms: is a Abnormal metaphyseal trabeculation; is a Abnormal trabecular bone morphology
